Organism: Homo sapiens
Source: Harmonizome
Disease- or phenotype-causing gene mutations for heritable human diseases or phenotypes curated from biomedical publications

GBD2 (gallbladder disease 2)
ADIPQTL3 ({adiponectin, serum level of, qtl3})
COQ8A (coenzyme q10 deficiency, primary, 4)
CYP11B2 (hypoaldosteronism, congenital, due to cmo i deficiency)
CPS1 ({venoocclusive disease after bone marrow transplantation})
PEX6 (peroxisome biogenesis disorder 4b)
TAC3 (hypogonadotropic hypogonadism 10 with or without anosmia)
SOX3 (mental retardation, x-linked, with isolated growth hormone deficiency)
STAMBP (microcephaly-capillary malformation syndrome)
ATP5F1A (?combined oxidative phosphorylation deficiency 22)
NFKBIA (ectodermal dysplasia, anhidrotic, with t-cell immunodeficiency)
FRMD7 (nystagmus 1, congenital, x-linked)
SMAR (spinal muscular atrophy, chronic distal, autosomal recessive)
PFKM (glycogen storage disease vii; OMIM mapping confirmed by DO. [SN]. (Human Disease Ontology, DOID_11721))
RSPO1 (palmoplantar hyperkeratosis with squamous cell carcinoma of skin and sex reversal)
MS4 ({multiple sclerosis, susceptibility to, 4})
BRAF, STK11 (melanoma, malignant, somatic)
HCN1 (epileptic encephalopathy, early infantile, 24)
ARVD6 (arrhythmogenic right ventricular dysplasia 6)
MYO7A (deafness, autosomal dominant 11)
KLF1 ([hereditary persistence of fetal hemoglobin])
HSPB1 (neuropathy, distal hereditary motor, type iib)
BEST1 (microcornea, rod-cone dystrophy, cataract, and posterior staphyloma)
FIQTL1 ([fasting insulin level quantitative trait locus 1])
KIF21A (fibrosis of extraocular muscles, congenital, 3b)
AD12 ({alzheimer disease 12})
FBN1 (marfan syndrome; OMIM mapping confirmed by DO. [SN]. (Human Disease Ontology, DOID_14323))
CAV1 (?lipodystrophy, congenital generalized, type 3)
GATA6 (atrial septal defect 9)
COL9A2 (epiphyseal dysplasia, multiple, 2)

Collection: OMIM Gene-Disease Associations
